Organism: Mus musculus
Source: Gene Ontology annotations
Aspect: biological process
Evidence codes: IBA biological aspect of ancestor; IDA direct assay; IEA electronic annotation; IMP mutant phenotype; ISO sequence orthology

Genes annotated directly (5):
- Adarb2 (adenosine deaminase, RNA-specific, B2): involved in, IBA; IEA
- Adarb1 (adenosine deaminase, RNA-specific, B1): acts upstream of or within, IMP PMID:20826656 | involved in, IDA PMID:17369310; IDA PMID:33100268; IBA; ISO; 1 more
- Adar (adenosine deaminase, RNA-specific): acts upstream of or within, IMP PMID:14615479 | involved in, IDA PMID:17369310; IBA; IEA; ISO
- Adad2 (adenosine deaminase domain containing 2): involved in, IBA
- Adad1 (adenosine deaminase domain containing 1): involved in, IBA

Further genes annotated to more specific terms (2):
Adat2, Adat3

GO term: adenosine to inosine editing
The conversion of an adenosine residue to inosine in an RNA molecule by deamination.
Identifier: GO:0006382
Parent terms: is a base conversion or substitution editing
Child terms with annotated genes: tRNA wobble adenosine to inosine editing (2)
